# sperm capacitation

Organism: Homo sapiens
Source: miEAA, miRPathDB GO Biological process mature

microRNAs (2):
hsa-miR-494-3p hsa-miR-196b-5p
